Sin3-type complex
Saccharomyces cerevisiae S288C, Gene Ontology annotations

Any of a number of evolutionarily conserved histone deacetylase complexes (HDACs) containing a core consisting of a paired amphipathic helix motif protein (e.g. Sin3p in S. cerevisiae, Pst1 in S. pombe or Sin3A in mammals) at least one class I histone deacetylase (e.g. Rpd3p in S. cerevisiae, Clr6 in S. pombe, or HDAC1 and HDAC2 in mammals), and at least one WD40 repeat protein (e.g. Ume1p in S. cerevisiae, Prw1 in S. pombe, or RbAp46 and RbAp48 in mammals). These complexes also contain a variable number of other proteins that direct histone binding, DNA binding, or add other functionality to the complex.

Identifier: GO:0070822
Parent terms: is a histone deacetylase complex; part of nuclear chromosome; part of chromatin
Child terms with annotated genes: Rpd3S complex (5); Rpd3L complex (16)
Aspect: cellular component
Evidence codes: IBA biological aspect of ancestor; IDA direct assay; IPI physical interaction

Genes annotated directly (7):
- DEP1 (Rpd3L histone deacetylase complex subunit DEP1): part of, IBA
- RPD3 (histone deacetylase RPD3): part of, IDA PMID:9234741
- SDS3 (Sds3p): part of, IBA
- SIN3 (transcriptional regulator SIN3): part of, IDA PMID:9234741; IBA
- STB1 (Stb1p): part of, IDA PMID:9393435; IPI with SIN3 PMID:9393435
- STB2 (Stb2p): part of, IDA PMID:9393435; IPI with SIN3 PMID:9393435; IBA
- STB6 (Stb6p): part of, IBA

Further genes annotated to more specific terms (14):
- UME1 (Ume1p)
- ASH1 (DNA-binding transcription repressor ASH1)
- UME6 (DNA-binding transcriptional regulator UME6)
- RCO1 (Rco1p)
- WTM2 (transcriptional modulator)
- RXT3 (Rxt3p)
- WTM1 (transcriptional modulator)
- RXT2 (Rxt2p)
- SAP30 (Sap30p)
- EAF3 (Eaf3p)
- MSI1 (Msi1p)
- CTI6 (Cti6p)
- HAT2 (Hat2p)
- PHO23 (Pho23p)
